Wisconsin syndrome
Homo sapiens, Enrichr library Rare Diseases AutoRIF ARCHS4 Predictions

Set type: genes associated with a disease
Resource: https://amp.pharm.mssm.edu/geneshot/

Genes (200):
ITM2B PRKACA ARHGAP31 ORM2 ABCD1 LHFPL2 TNFRSF1B GAA H6PD ORM1 WDTC1 MGAT1 PICALM KLF9 PIK3R5 CYP2C9 SLC15A3 FURIN OSCAR TOM1 AMPD3 NPL RAB7B PSAP LILRB5
PAH ACSL1 MTND4P20 MVP LILRB4 C1S TGOLN2 NINJ1 TNFRSF1A ARG1 ARL8A STK40 APOC1 RXRA ICAM1 EHBP1L1 PDE4DIP CSF1R FTL CFH ARHGEF11 SIGLEC1 MAOB DENND5A TLN1
GRINA FOSL2 PLXND1 ATRN F11 EPB41L3 WI2-1896O14.1 TYMP TNS3 ARHGEF10L FNDC3B CD68 TPCN1 IGF2R NFKB2 GRAMD4 RNF19B APOA5 RP5-966M1.6 OGDH SLC66A2 ZC3H12A NUCB1 SUSD6 CTSD
ARHGEF2 KIF13A SEC16B HPR A2M PXDC1 AGPAT3 C2 CYP27A1 CFHR5 SBNO2 MAT1A GASK1B C4BPA TMEM127 F9 TMEM63B TNFAIP2 C4B ACSM5 PLEKHO2 OGFRL1 C1RL FLVCR2 MYO9B
PFKFB3 ITIH4 CTSB SLCO2B1 USP12 SERPING1 SIGLEC9 SQOR LACTB TICAM1 CREG1 CTSZ GPR84 RGL1 MYO18A FNIP2 MAN2B1 TNIP1 OPTN CHMP4B ALDH4A1 CD14 PLG RAPGEF1 APOC4-APOC2
LAMP1 FGL1 IL13RA1 ZSWIM8 TLR2 CFB CPB2 C1R EMILIN2 FCGRT KCTD12 DHX58 ZNF710 FGA C9 SOCS3 C1QC KCNQ1 SPSB1 BCL3 EPHX1 ENG C4A SERPINA1 C3
XXBAC-BPG116M5.17 PILRA MBL2 TBC1D2B SIRPA MMP19 HCK SOD2 SDS STAT3 RHOQ STAB1 PLEKHM2 MAPKAPK2 NFE2L1 ITIH1 RASSF4 MOB3C ANXA11 KHNYN SPHK1 GNAI2 SLC43A2 SLC22A1 PLAUR
SELENOP DRAM1 AOX1 SLC2A2 SRC IFNGR2 CYP2C8 TMBIM1 LILRB2 CEBPB GNS GRN C1QA C8B ARAP1 TEP1 FGB LRP1 OGFR C8A ASAH1 STAT2 EHD1 TRIM25 LRP10
